positive regulation of non-motile cilium assembly
Sus scrofa, Gene Ontology annotations

Any process that activates or increases the frequency, rate or extent of non-motile cilium assembly.

Identifier: GO:1902857
Parent terms: is a positive regulation of cilium assembly; is a regulation of non-motile cilium assembly
Regulates: positively regulates non-motile cilium assembly
Aspect: biological process
Evidence codes: IEA electronic annotation

Genes annotated directly: involved in, IEA (5):
CEP135, HAP1, SEPTIN7, SEPTIN9, WRAP73
